# GO0002326 b cell lineage commitment

Organism: Mus musculus
Source: miEAA, miRWalk GO mature

microRNAs (15):
mmu-miR-340-5p, mmu-miR-16-5p, mmu-miR-124-3p, mmu-miR-181a-5p, mmu-miR-30e-5p, mmu-miR-15a-5p, mmu-miR-210-3p, mmu-miR-497a-5p, mmu-miR-34c-5p, mmu-miR-449a-5p, mmu-miR-195a-5p, mmu-miR-503-5p, mmu-miR-34a-5p, mmu-miR-324-3p, mmu-miR-181a-1-3p
